GO term: negative regulation of autophagy
Species: Schizosaccharomyces pombe
Database: Gene Ontology annotations
Description: Any process that stops, prevents, or reduces the frequency, rate or extent of autophagy. Autophagy is the process in which cells digest parts of their own cytoplasm.
Identifier: GO:0010507
Parent terms: is a negative regulation of catabolic process; is a regulation of autophagy
Regulates: negatively regulates autophagy
Child terms with annotated genes: negative regulation of macroautophagy (1)
Aspect: biological process
Evidence codes: IBA biological aspect of ancestor; IEA electronic annotation

Genes annotated directly (4):
- tor2 (TORC1 serine/threonine protein kinase Tor2): involved in, IEA
- gtr1 (Gtr1/RagA G protein Gtr1): involved in, IBA
- tma19 (translationally-controlled tumor protein): involved in, IBA
- gtr2 (RagC/D GTPase Gtr2): involved in, IBA
